Porokeratosis 9, Multiple Types
Rattus norvegicus, Rat Genome Database disease ontology annotations

Porokeratosis is a rare skin disorder characterized by one or more annular plaques with a surrounding raised horny border that spreads centrifugally. Variants of porokeratosis have been described that differ in morphologic shapes, distribution, and clinical course. However, several families with expression of more than one variant of porokeratosis among members, and individuals expressing more than one variant, have been reported, suggesting that the distinctions among these variants may be artificial. Mutations in the FDPS gene on chromosome 1q22 have been found to cause multiple types of porokeratosis (POROK9), which have been described as disseminated superficial actinic porokeratosis (DSAP) and nonactinic disseminated superficial porokeratosis (DSP). (OMIM)

Identifier: DOID:9003076
Synonyms: FDPS-RELATED CONDITION; POROK9
Parent terms: is a porokeratosis
Evidence codes: ISO sequence orthology

Genes annotated directly (1):
- Fdps (farnesyl diphosphate synthase): ISO from OMIM
